5'-3' DNA exonuclease activity
Xenopus laevis, Gene Ontology annotations

Catalysis of the sequential cleavage of mononucleotides from a free 5' terminus of a DNA molecule.

Identifier: GO:0035312
Synonyms: 5'-3' exodeoxyribonuclease activity
Parent terms: is a 5'-3' exonuclease activity; is a DNA exonuclease activity, producing 5'-phosphomonoesters
Child terms with annotated genes: single-stranded DNA 5'-3' DNA exonuclease activity (1)
Aspect: molecular function
Evidence codes: IEA electronic annotation; ISS sequence or structural similarity

Genes annotated directly (2):
- exo1.S (exonuclease 1 S homeolog): enables, IEA
- pld3.L (phospholipase D family member 3 L homeolog): enables, ISS
